Organism: Drosophila melanogaster
Source: Gene Ontology annotations
Aspect: biological process
Evidence codes: IMP mutant phenotype

Genes annotated directly (6):
- pnut (peanut): involved in, IMP PMID:38728140
- scra (scraps): involved in, IMP PMID:38728140
- Septin1 (Septin 1): involved in, IMP PMID:38728140
- Septin2 (Septin 2): involved in, IMP PMID:38728140
- Septin4 (Septin 4): involved in, IMP PMID:38728140
- Septin5 (Septin 5): involved in, IMP PMID:38728140

Further genes annotated to more specific terms (22):
- bond (james bond)
- brun (brunelleschi)
- CG30183 (uncharacterized protein)
- chic (chickadee)
- Cog7 (Component of oligomeric golgi complex 7)
- Det (Deterin)
- dia (diaphanous)
- Exo84 (Exocyst 84)
- fwd (four wheel drive)
- fws (four way stop)
- ghi (ghiberti)
- pav (pavarotti)
- pbl (pebble)
- polo (polo)
- Rab11 (Rab11)
- Rho1 (Rho1)
- sau (sauron)
- Sec8 (Secretory 8)
- shi (shibire)
- sti (sticky)
- tsr (twinstar)
- vib (vibrator)

GO term: actomyosin contractile ring organization
A process which results in the assembly, arrangement of constituent parts, or disassembly of an actomyosin contractile ring.
Identifier: GO:0044837
Synonyms: cytokinesis, actomyosin contractile ring organization
Parent terms: is a cell cycle process; is a cortical actin cytoskeleton organization; is a actomyosin structure organization; part of cytoskeleton-dependent cytokinesis
Child terms with annotated genes: actomyosin contractile ring assembly (13); actomyosin contractile ring contraction (10)
